Organism: Homo sapiens
Source: Harmonizome dataset GO Biological Process Annotations 2015
Set type: biological process

Genes (6):
- SEC61A1 (SEC61 translocon subunit alpha 1)
- MACF1 (microtubule actin crosslinking factor 1)
- CHMP4B (charged multivesicular body protein 4B)
- SEC62 (SEC62 preprotein translocation factor)
- CHMP4A (charged multivesicular body protein 4A)
- SEC63 (SEC63 protein translocation regulator)

Gene list: posttranslational protein targeting to membrane
The targeting of proteins to a membrane that occurs after their translation. Some secretory proteins exhibit posttranslational transport into the endoplasmic reticulum (ER) lumen: they are synthesized in their entirety on free cytosolic ribosomes and then released into the cytosol, where they are bound by chaperones which keep them in an unfolded state, and subsequently are translocated across the ER membrane. (Gene Ontology, GO_0006620)
Link: http://amigo.geneontology.org/amigo/term/GO:0006620
